Organism: Homo sapiens
Source: TFLink, small- and large-scale evidence

Targets (4):
CASC3, FOXM1, PAXBP1, STAT6

Transcription factor: ZNF302 (zinc finger protein 302)
